# Bronchitis, Chronic

Organism: Homo sapiens
Source: Enrichr library DisGeNET
Set type: genes associated with a disease
Resource: https://www.disgenet.org

Genes (65):
ALOX5, AP2A2, ATF6, CCL11, CCR3, CFAP221, CFAP298, CFTR, CHID1, CHRNA3, COPD, CRACR2B, CTLA4, CYP2B6, CYP2E1, CYS1, DHPS, DNAAF11, DNAAF5, DNMT3B, DRC2, EGF, ELANE, EPHX1, FAM13A,
FEV, FLNA, FZD8, GSTM1, GSTM2, GSTP1, GSTT1, GYPA, GYPB, GYPE, HDAC2, HLA-A, HSPA4, IL15, IL4, IL5, IL9, IL9R, KLK1, LTB, MUC5AC, NPY, NR3C1, ODAD2, ODAD3,
PTPRC, RLFP1, RPL31P11, SCNN1A, SCNN1B, SCNN1G, SFTPD, SPAG1, THBD, TNF, TP53, VEGFA, VIPR1, ZBTB24, ZMYND10
